Relations of Homo sapiens SDAD1 in curated interaction databases, through Pathway Commons

SDAD1 interacts with ABT1 (BioGRID) [PMID 33961781]; ADARB1 (BioGRID) [PMID 24778252, 33961781]; APEX1 (BioGRID) [PMID 34079125]; APOBEC3C (BioGRID) [PMID 33961781]; ATG16L1 (BioGRID) [PMID 30196744]; AURKA (BioGRID) [PMID 32989298]; BMI1 (IntAct) [PMID 34316702]; C9orf78 (BioGRID) [PMID 35241646]; CCDC137 (BioGRID) [PMID 33961781]; CDC14B (IntAct/BioGRID) [PMID 27880917]; CDC5L (BioGRID) [PMID 29395067]; CDX1 (IntAct/BioGRID) [PMID 28514442]; CENPA (BioGRID) [PMID 34079125]; CEP19 (IntAct/BioGRID) [PMID 26638075]; CGAS (BioGRID) [PMID 30471916]; CHD3 (BioGRID) [PMID 28977666]; CHD4 (BioGRID) [PMID 28977666]; COIL (BioGRID) [PMID 34079125]; COX8A (BioGRID) [PMID 34079125]; CSNK2A2 (IntAct/BioGRID) [PMID 23455922]; DDA1 (BioGRID) [PMID 37689310]; DDRGK1 (BioGRID) [PMID 32807901]; DDX21 (BioGRID) [PMID 33961781]; DDX23 (BioGRID) [PMID 34079125]; DHX40 (BioGRID) [PMID 34079125].
SDAD1 interacts with DOT1L (BioGRID) [PMID 35850772]; DRG1 (BioGRID) [PMID 35271311]; EIF6 (BioGRID) [PMID 34079125]; ELAVL1 (BioGRID) [PMID 19322201]; ESR1 (IntAct/BioGRID) [PMID 31527615]; ESR2 (BioGRID) [PMID 29509190]; EXOSC10 (BioGRID) [PMID 29395067]; FBL (IntAct/BioGRID) [PMID 26344197, 29568061, 34079125]; FBXO32 (BioGRID) [PMID 33462405]; FGF8 (IntAct/BioGRID) [PMID 28514442]; FGFBP1 (BioGRID) [PMID 33961781]; FMR1 (IntAct) [PMID 32525608]; FOXA1 (BioGRID) [PMID 27926873]; G3BP2 (BioGRID) [PMID 35271311]; GATA3 (IntAct) [PMID 26028330]; GTPBP4 (BioGRID) [PMID 26344197]; H1-4 (BioGRID) [PMID 33961781]; H2AB2 (BioGRID) [PMID 33961781]; H2AB3 (BioGRID) [PMID 33961781]; H2AC11 (BioGRID) [PMID 33961781]; H2AC13 (BioGRID) [PMID 33961781]; H2AC15 (BioGRID) [PMID 33961781]; H2AC16 (BioGRID) [PMID 33961781]; H2AC17 (BioGRID) [PMID 33961781]; H3C1 (IntAct/BioGRID) [PMID 29568061].
SDAD1 interacts with H3C10 (IntAct/BioGRID) [PMID 29568061]; H3C11 (IntAct/BioGRID) [PMID 29568061]; H3C12 (IntAct/BioGRID) [PMID 29568061]; H3C2 (IntAct/BioGRID) [PMID 29568061]; H3C3 (IntAct/BioGRID) [PMID 29568061]; H3C4 (IntAct/BioGRID) [PMID 29568061]; H3C6 (IntAct/BioGRID) [PMID 29568061]; H3C7 (IntAct/BioGRID) [PMID 29568061]; H3C8 (IntAct/BioGRID) [PMID 29568061]; HBP1 (BioGRID) [PMID 29911972]; IFI16 (BioGRID) [PMID 31665637]; KLF16 (IntAct/BioGRID) [PMID 35140242]; KPNA1 (BioGRID) [PMID 33961781]; KPNA2 (BioGRID) [PMID 33961781]; LAMP1 (BioGRID) [PMID 22939629]; LHX1 (IntAct/BioGRID) [PMID 35140242]; LRRK2 (IntAct) [PMID 31046837]; MAGEB10 (IntAct/BioGRID) [PMID 28514442, 33961781]; MAGEB2 (BioGRID) [PMID 33961781]; MAST1 (IntAct/BioGRID) [PMID 32707033]; MCM7 (IntAct) [PMID 23764002]; MECP2 (IntAct/BioGRID) [PMID 28514442]; MEN1 (BioGRID) [PMID 35850772]; MKI67 (IntAct/BioGRID) [PMID 26949251]; MRTO4 (BioGRID) [PMID 26344197].
SDAD1 interacts with MYC (BioGRID) [PMID 36424410]; MYCN (BioGRID) [PMID 35013218]; NAP1L1 (IntAct/BioGRID) [PMID 26186194, 28514442, 33961781]; NEMP1 (IntAct/BioGRID) [PMID 28514442]; NIFK (BioGRID) [PMID 34079125]; NMD3 (BioGRID) [PMID 26344197]; NOC2L (BioGRID) [PMID 26344197]; NOP56 (BioGRID) [PMID 34079125]; NPM1 (BioGRID) [PMID 26186194, 35271311]; NPM3 (BioGRID) [PMID 33961781]; NSA2 (BioGRID) [PMID 26344197]; NTRK1 (BioGRID) [PMID 25921289]; NUP43 (BioGRID) [PMID 37689310]; NXF1 (BioGRID) [PMID 29395067]; OAS3 (IntAct/BioGRID) [PMID 30833792]; OBSL1 (BioGRID) [PMID 31343991]; PARP1 (BioGRID) [PMID 34079125]; PLEKHA4 (BioGRID) [PMID 31091453]; PLEKHO1 (IntAct/BioGRID) [PMID 28514442]; PNMA8A (BioGRID) [PMID 33961781]; POLR1E (BioGRID) [PMID 34079125]; POLR1G (BioGRID) [PMID 34079125]; PRKRA (BioGRID) [PMID 33961781]; PSPC1 (BioGRID) [PMID 35271311]; PURG (BioGRID) [PMID 33961781].
SDAD1 interacts with PYHIN1 (BioGRID) [PMID 28077445]; RACK1 (BioGRID) [PMID 35271311]; RAF1 (BioGRID) [PMID 36244648]; RARA (BioGRID) [PMID 26186194, 35271311]; RBBP4 (BioGRID) [PMID 33961781]; RBM28 (BioGRID) [PMID 26344197]; RBM34 (IntAct/BioGRID) [PMID 28514442, 33961781]; RBM42 (BioGRID) [PMID 35271311]; RBM8A (BioGRID) [PMID 35271311]; RC3H1 (BioGRID) [PMID 30209976]; RECQL4 (BioGRID) [PMID 29229926]; RIOK1 (BioGRID) [PMID 21081503]; RNF4 (BioGRID) [PMID 29180619]; RPL11 (BioGRID) [PMID 33961781, 35271311]; RPL13 (BioGRID) [PMID 33961781]; RPL13A (BioGRID) [PMID 33961781]; RPL15 (BioGRID) [PMID 33961781]; RPL18A (IntAct/BioGRID) [PMID 28514442]; RPL28 (BioGRID) [PMID 33961781]; RPL3 (BioGRID) [PMID 33961781]; RPL31 (BioGRID) [PMID 34079125]; RPL35 (BioGRID) [PMID 33961781]; RPL36 (BioGRID) [PMID 33961781]; RPL36A (BioGRID) [PMID 33961781]; RPL36AL (BioGRID) [PMID 33961781].
SDAD1 interacts with RPL5 (BioGRID) [PMID 35271311]; RPLP0 (BioGRID) [PMID 33961781]; RPS10 (BioGRID) [PMID 33961781]; RPS14 (IntAct/BioGRID) [PMID 28514442, 33961781]; RPS16 (BioGRID) [PMID 35271311]; RPS19 (BioGRID) [PMID 33961781]; RPS24 (BioGRID) [PMID 34079125]; RPS6 (IntAct/BioGRID) [PMID 29568061, 33961781, 34079125]; RPS8 (BioGRID) [PMID 33961781]; SCARNA22 (BioGRID) [PMID 22751105]; SIRT6 (BioGRID) [PMID 34244565]; SMG7 (BioGRID) [PMID 29395067]; SNRNP70 (BioGRID) [PMID 29802200]; SOX2 (BioGRID) [PMID 34732716]; SRP19 (BioGRID) [PMID 35271311]; SRP68 (BioGRID) [PMID 35271311]; SRP72 (BioGRID) [PMID 35271311]; SRP9 (BioGRID) [PMID 35271311]; SSRP1 (BioGRID) [PMID 35271311]; STAU1 (BioGRID) [PMID 30948266]; STK17A (BioGRID) [PMID 36736316]; STK17B (BioGRID) [PMID 36736316]; SYK (IntAct/BioGRID) [PMID 32707033]; TARBP2 (BioGRID) [PMID 24778252]; TARDBP (BioGRID) [PMID 20020773].
SDAD1 interacts with TGIF1 (IntAct/BioGRID) [PMID 17353931]; TMEM79 (BioGRID) [PMID 32924931]; TNFRSF1B (BioGRID) [PMID 33961781]; TNIP2 (BioGRID) [PMID 27609421]; TXNDC15 (IntAct/BioGRID) [PMID 26186194, 28514442]; UTP4 (BioGRID) [PMID 34079125]; VIRMA (BioGRID) [PMID 29507755]; WDR5 (BioGRID) [PMID 33022573]; WWP2 (BioGRID) [PMID 31048545]; ZBTB38 (IntAct/BioGRID) [PMID 26186194, 28514442]; ZC3H10 (BioGRID) [PMID 33961781]; ZNF330 (BioGRID) [PMID 34079125]; ZNF346 (BioGRID) [PMID 33961781]; ZNF48 (BioGRID) [PMID 33961781]; ZNF512 (IntAct/BioGRID) [PMID 28514442]; ZRANB1 (BioGRID) [PMID 35944360].